MBL2
Homo sapiens, miEAA, miRTarBase mature

microRNAs (44):
hsa-miR-3192-5p hsa-miR-129-5p hsa-miR-3658 hsa-miR-6780a-5p hsa-miR-4726-5p hsa-miR-6808-5p hsa-miR-940 hsa-miR-7160-5p hsa-miR-3689a-3p hsa-miR-6893-5p hsa-miR-4768-3p hsa-miR-1273h-5p hsa-miR-7106-5p hsa-miR-6779-5p hsa-miR-450a-5p hsa-miR-6883-5p hsa-miR-6799-5p hsa-miR-4649-3p hsa-miR-3929 hsa-miR-3689c hsa-miR-4478 hsa-miR-7851-3p hsa-miR-3681-3p hsa-miR-3117-5p hsa-miR-30b-3p
hsa-miR-665 hsa-miR-1827 hsa-miR-4640-5p hsa-miR-4728-5p hsa-miR-128-3p hsa-miR-3689b-3p hsa-miR-6785-5p hsa-miR-6508-3p hsa-miR-3683 hsa-miR-485-5p hsa-miR-216a-3p hsa-miR-149-3p hsa-miR-4311 hsa-miR-6884-5p hsa-miR-4696 hsa-miR-1273c hsa-miR-4635 hsa-miR-4722-5p hsa-miR-619-3p
